Gene list: CEREBRAL CORTEX
Species: Homo sapiens
Database: Enrichr library ARCHS4 Tissues
Set type: genes most highly and specifically expressed in a cell line or tissue across uniformly processed public RNA-seq samples
Resource: http://amp.pharm.mssm.edu/archs4

Genes (2315):
ABCA10, ABCB6, ABCC8, ABCD2, ABCG4, ABHD6, ABLIM2, ABLIM3, ACKR1, ACSBG1, ACSM5, ACTL6B, ACTN2, ACVR1C, ADAM11, ADAM22, ADAM23, ADAMTS10, ADAMTS18, ADAMTS19, ADAMTS8, ADAP1, ADARB2, ADCY1, ADCY2,
ADCY5, ADCYAP1, ADCYAP1R1, ADD2, ADGRA1, ADGRB1, ADGRB2, ADGRB3, ADGRF2P, ADGRF5, ADGRL1, ADGRL3, ADGRV1, ADH5P4, ADIRF, ADORA1, ADORA3, ADRA2C, ADRB1, AFF2, AGAP1, AGAP2, AGAP3, AGBL4, AGPAT4,
AGT, AHDC1, AHI1, AHNAK2, AIF1L, AIFM3, AIMP1P1, AJAP1, AK5, AKAP12, AKAP5, AKAP6, AKAP7, ALDH4A1, ALDH5A1, ALDOC, ALG1L11P, ALG1L2, ALMS1P1, AMER2, AMER3, AMIGO1, AMOT, AMPH, ANK1,
ANK2, ANK3, ANKRD12, ANKRD13B, ANKRD18A, ANKRD18B, ANKRD18CP, ANKRD19P, ANKRD20A1, ANKRD20A11P, ANKRD20A17P, ANKRD20A2P, ANKRD20A3P, ANKRD20A4P, ANKRD20A5P, ANKRD20A7P, ANKRD20A8P, ANKRD26, ANKRD26P3, ANKRD26P4, ANKRD29, ANKRD30A, ANKRD30B, ANKRD30BP1, ANKRD31,
ANKRD34A, ANKRD34C, ANKRD35, ANKRD36, ANKRD36B, ANKRD36C, ANKRD62, ANKRD62P1, ANKRD65, ANKS1B, ANKS6, ANLN, ANO3, ANO4, ANO5, ANO8, ANP32CP, ANP32D, AP1S1, AP3B2, APBA1, APBA2, APBB1, APBB3, APC,
APLN, APLNR, APLP1, APOBEC4, APOD, APOLD1, APOOL, AQP1, AQP4, ARAP2, ARC, ARFGEF3, ARHGAP20, ARHGAP21, ARHGAP23, ARHGAP32, ARHGAP33, ARHGAP44, ARHGDIG, ARHGEF17, ARHGEF25, ARHGEF33, ARHGEF37, ARID4A, ARK2C,
ARL4AP2, ARL6IP1P3, ARMC2, ARMCX1, ARMCX2, ARMCX4, ARMCX7P, ARNT2, ARPP21, ARX, ASAP2, ASB1, ASCL1, ASIC1, ASIC2, ASIC3, ASPDH, ASPHD1, ASPHD2, ASPNAT, ASPRV1, ASTN1, ASXL3, ATCAY, ATE1OSP,
ATL1, ATN1, ATOH8, ATP13A4, ATP13A5, ATP1A2, ATP1A3, ATP1B2, ATP2B2, ATP2B3, ATP6V0E2, ATP6V1G2, ATP8A1, ATP8A2, ATP8B5P, ATP9A, ATRNL1, AUTS2, AZGP1, AZIN2, B3GALT2, B3GAT1, B3GAT2, B4GALNT1, B4GALNT4,
B4GALT2, B4GAT1, BAALC, BAIAP2, BAP1, BASP1, BAZ2B, BBOF1, BBOX1, BCAN, BCAS1, BCLAF1P1, BCLAF1P2, BCO1, BDP1, BEGAIN, BEND5, BEND6, BEX1, BEX2, BEX5, BFSP1, BHLHE22, BHLHE23, BHLHE41,
BICD1, BMERB1, BMP7, BMPER, BMPR1B, BNIP3P1, BRD10, BRD7P2, BRINP1, BRINP2, BRINP3, BRSK1, BRSK2, BSN, BSNDP2, BTBD16, BTBD17, BTBD8, C1QB, C1QL1, C1QL2, C1QL3, C1QTNF2, C2CD4C, C4B,
C4B_2, CA10, CA11, CA7, CA8, CAB39L, CABLES1, CABP1, CACNA1A, CACNA1B, CACNA1C, CACNA1E, CACNA2D1, CACNA2D3, CACNB1, CACNB4, CACNG2, CACNG3, CACNG7, CACNG8, CADM1, CADM2, CADM3, CADM4, CADPS2,
CALB1, CALB2, CALM1, CALM1P1, CALM2P2, CALY, CAMK1G, CAMK2A, CAMK2B, CAMK2N1, CAMK2N2, CAMK4, CAMKV, CAMSAP2, CAMTA1, CAP2, CAPN3, CARNS1, CARTPT, CASKIN2, CASQ1, CASTOR3P, CBARP, CBLN2, CBLN4,
CBR3, CBX1P1, CBX4, CBX7, CCDC110, CCDC112, CCDC121, CCDC136, CCDC144A, CCDC144BP, CCDC144CP, CCDC146, CCDC148, CCDC150P1, CCDC152, CCDC171, CCDC175, CCDC177, CCDC178, CCDC181, CCDC184, CCDC190, CCDC191, CCDC3, CCDC34,
CCDC39, CCDC7, CCDC74B, CCDC85A, CCDC85B, CCDC88A, CCDC92, CCER2, CCK, CCKBR, CCL27, CCNB3P1, CCNI2, CCNL2P1, CCNQ, CCSER1, CD160, CD99L2, CDC42BPA, CDC42EP4, CDH10, CDH18, CDH19, CDH2, CDH20,
CDH22, CDH4, CDH8, CDH9, CDHR1, CDIP1, CDK14, CDK5R1, CDK5R2, CDKL2, CDKL3, CDKN2D, CDO1, CDR1, CDR2L, CDS1, CDYL2, CELF3, CELF4, CELF5, CELF6, CELSR2, CELSR3, CEND1, CEP126,
CEP170B, CEP290, CEP85L, CERS1, CFAP210, CFAP43, CFAP44, CFAP46, CFAP47, CFAP53, CFAP91, CGNL1, CGREF1, CHADL, CHCHD10, CHD5, CHGA, CHGB, CHIC1, CHL1, CHN1, CHRDL1, CHRM1, CHRM3, CHRNA4,
CHRNB2, CHRNE, CHST1, CHST10, CHST5, CHST8, CIBAR2, CIDEA, CIT, CITED1, CKB, CKMT1A, CKMT1B, CLCA4, CLCN4, CLDN11, CLDN5, CLEC14A, CLEC2L, CLGN, CLIP3, CLSTN2, CLSTN3, CLU, CLVS1,
CLVS2, CLYBL, CMTM4, CMTM5, CMYA5, CNDP1, CNIH2, CNKSR2, CNNM1, CNNM2, CNR1, CNRIP1, CNTFR, CNTN2, CNTN3, CNTN4, CNTN5, CNTNAP2, CNTNAP4, COBL, COL11A1, COL11A2, COL20A1, COL21A1, COL26A1,
COL6A4P2, COL9A2, COL9A3, COLGALT2, COPRS, CORO2B, CORO6, COX7A1, CPB2, CPE, CPEB1, CPEB3, CPLX1, CPLX2, CPLX3, CPNE4, CPNE5, CPNE6, CPNE9, CRACDL, CRB1, CRB2, CREG2, CRH, CRHR1,
CRHR2, CRIP2, CRIP3, CRLF1, CRMP1, CRTAC1, CRYAB, CRYBB2, CRYM, CSDC2, CSGALNACT1, CSMD1, CSMD2, CSPG5, CSPP1, CSRNP3, CT55, CTAGE3P, CTIF, CTNNA2, CTNNA3, CTNND2, CTSF, CTTNBP2, CTXN1,
CTXN2, CTXN3, CTXND1, CUX2, CWC27, CWF19L2, CX3CR1, CXCL14, CXXC4, CYCSP24, CYCSP55, CYGB, CYP21A2, CYP26B1, CYP2J2, CYP46A1, CYP4X1, CYP7B1, CYRIA, CYS1, DAAM2, DAB1, DACH2, DAGLA, DBNDD1,
DBNDD2, DBX2, DCAF12L2, DCC, DCD, DCHS2, DCLK1, DCLK2, DCLK3, DCT, DDAH1, DDN, DDR1, DDX10P1, DDX55P1, DEXI, DGCR5, DGKB, DGKG, DGKI, DIO2, DIO3, DIPK1C, DIRAS1, DIRAS2,
DIRAS3, DISP3, DKK3, DLEU7, DLG2, DLG3, DLG4, DLGAP1, DLGAP2, DLGAP3, DLL3, DLX1, DMAC1P1, DMD, DMRTC1B, DMTN, DNAAF11, DNAAF4, DNAH6, DNAI7, DNAJA4, DNAJB2, DNAJC12, DNAJC6, DNER,
DNM1, DNM3, DNMT3A, DOCK3, DOCK4, DOHH, DOK5, DOK6, DPF1, DPF3, DPP10, DPP6, DPY19L2P1, DPY19L2P4, DPYSL3, DPYSL4, DPYSL5, DRC1, DRC11, DRC5, DRD1, DRD5, DRP2, DSCAM, DSCAML1,
DST, DTNA, DTX1, DTX3, DUSP15, DUSP26, DUSP8, DYNC1I1, DYNC1I2P1, DYNC2H1, DYNC2I1, DYNLL2, DZIP1, EBAG9P1, EDIL3, EDNRB, EEF1A1P31, EEF1A2, EEF1DP3, EFHD1, EFNA3, EFNB2, EFNB3, EFR3B, EFS,
EGFR, EGR3, EHD3, EID2, EIF4E1B, ELAVL2, ELAVL3, ELAVL4, ELFN2, ELMOD1, ELOVL2, ELOVL4, EML5, EML6, EMX1, EMX2, ENC1, ENDOU, ENHO, ENKUR, ENO2, ENOX1, ENTREP1, ENTREP2, EPB41L1,
EPB41L2, EPB41L3, EPB41L4B, EPDR1, EPHA4, EPHA5, EPHA6, EPHA7, EPHB1, EPHB6, EPHX4, ERAS, ERBB4, ERC2, ERCC2, ERICH2, ERICH3, ERMN, ETNPPL, ETV1, EXOC6B, EXTL1, EYA2, F8, FA2H,
FABP6, FABP7, FAIM2, FAM107A, FAM110B, FAM124A, FAM131B, FAM131C, FAM133A, FAM133CP, FAM135B, FAM13C, FAM149A, FAM153A, FAM167A, FAM169A, FAM171A1, FAM171A2, FAM171B, FAM181A, FAM181B, FAM184A, FAM184B, FAM204BP, FAM219A,
FAM222A, FAM228A, FAM228B, FAM43B, FAM78B, FAM81A, FAM86B1, FAR2P2, FAT3, FATE1, FAXC, FBLL1, FBXL16, FBXL7, FBXO2, FBXO32, FBXO44, FBXW7, FCGBP, FCGR1A, FCGR1BP, FEZ1, FEZF2, FGF1, FGF12,
FGF14, FGF17, FGF7, FGF9, FGFBP3, FGFR2, FGFR3, FHOD3, FIGN, FILIP1, FIZ1, FKBP1B, FLACC1, FLRT2, FMN2, FMNL2, FN3K, FNDC4, FNDC5, FNDC9, FOLH1, FOXB1, FOXD4, FOXG1, FOXH1,
FOXO4, FOXQ1, FRA10AC1, FREM3, FRMD5, FRMPD2, FRMPD4, FSD1L, FSIP1, FSTL4, FSTL5, FTCD, FUT9, FUZ, FXYD1, FXYD6, FXYD7, GAB2, GABARAPL1, GABBR1, GABBR2, GABRA1, GABRA2, GABRA3, GABRA4,
GABRA5, GABRB1, GABRB2, GABRB3, GABRD, GABRG1, GABRG2, GABRQ, GAD1, GAD2, GAL3ST3, GALNT13, GALNT15, GALNT17, GALNT8, GALNT9, GALNTL5, GAP43, GAREM1, GAREM2, GARIN2, GARNL3, GAS2L1, GAS7, GASK1A,
GATM, GBA1LP, GCM1, GDAP1, GDAP1L1, GDF1, GDF11, GDI1, GDPD2, GFAP, GFOD1, GFRA2, GGT7, GJB1, GJB6, GJC2, GKAP1, GLDN, GLIPR1L2, GLRA2, GLRA3, GLRB, GLS2, GLT1D1, GNA14,
GNAL, GNAO1, GNAZ, GNG3, GNL1, GOLGA6L17P, GOLGA7B, GOT1, GP1BB, GPC5, GPD1L, GPIHBP1, GPM6A, GPM6B, GPR12, GPR135, GPR158, GPR162, GPR173, GPR179, GPR22, GPR26, GPR27, GPR37, GPR37L1,
GPR6, GPR61, GPR62, GPR88, GPRASP1, GPRASP2, GPRASP3, GPRC5B, GPRIN1, GPS2P2, GPT2, GRAMD1B, GRAMD4P3, GRB14, GRIA1, GRIA2, GRIA3, GRIA4, GRID1, GRID2, GRIK1, GRIK2, GRIK3, GRIK4, GRIK5,
GRIN2A, GRIN2B, GRIN2C, GRIN2D, GRM1, GRM2, GRM3, GRM5, GRM7, GRM8, GSG1L, GSTA4, GSTM5, GSTT2, GTF2IRD1P1, GUCY1A2, GXYLT1P3, GXYLT1P4, GXYLT1P5, GXYLT1P6, H2BW2, HABP4, HAPLN2, HAPLN4, HBB,
HCFC1R1, HCN1, HCN2, HCN3, HDAC11, HDAC1P2, HECTD2, HECW1, HEPACAM, HEPH, HEPN1, HES5, HES6, HEY1, HHATL, HHIP, HHIPL1, HID1, HIGD1B, HIVEP2, HLF, HMGB1P16, HMGB1P19, HMGB1P20, HMGB1P24,
HMGB1P29, HMGB1P31, HMGB1P35, HMGB1P37, HMGB1P41, HMGB3P17, HMGB3P22, HMGB3P9, HMGCLL1, HMGN1P15, HMGN1P24, HMGN1P3, HMGN5, HMX1, HNRNPUL2, HOMER1, HPCA, HPCAL4, HPR, HPSE2, HR, HRAS, HRK, HS3ST2, HS3ST4,
HS3ST5, HS6ST3, HSD11B1L, HSP90AA2P, HSP90AA5P, HSP90AB2P, HSP90B2P, HSPA12A, HSPA2, HSPB2, HSPB3, HSPB6, HSPD1P11, HTATSF1P1, HTR1E, HTR2A, HTR2C, HTR4, HTR5A, HTRA1, HYDIN, HYDIN2, ID4, IFITM10, IFT54,
IGIP, IGLON5, IGSF11, IGSF21, IGSF3, IGSF8, IL11RA, IL17D, IL17RB, IL1RAPL1, IL1RAPL2, IL33, ILDR2, INA, INHBB, INPP1, INPP5F, INSM1, INSM2, INSYN2A, IP6K3, IPCEF1, IPO8P1, IQCE, IQCK,
IQSEC2, IQSEC3, IQUB, IRAG1, IRF2BPL, ISLR, ITGA7, ITPKA, ITPR1, ITSN1, JAKMIP1, JAKMIP2, JAKMIP3, JAM3, JPH1, JPH3, JPH4, JUND, KALRN, KARS1P3, KAT7, KATNAL2, KBTBD11, KCNA1, KCNA2,
KCNA4, KCNA5, KCNAB1, KCNB2, KCNC1, KCNC2, KCND2, KCND3, KCNF1, KCNG4, KCNH1, KCNH5, KCNH7, KCNH8, KCNIP1, KCNIP2, KCNIP3, KCNIP4, KCNJ10, KCNJ11, KCNJ16, KCNJ2, KCNJ3, KCNJ4, KCNJ9,
KCNK1, KCNK10, KCNK12, KCNK15, KCNK2, KCNK4, KCNK9, KCNMA1, KCNMB4, KCNN1, KCNN2, KCNN3, KCNQ2, KCNQ3, KCNQ5, KCNS1, KCNS2, KCNT1, KCNT2, KCTD16, KCTD17, KCTD4, KCTD7, KCTD8, KHDRBS2,
KHDRBS3, KIAA0319, KIAA0408, KIAA1328, KIAA1549L, KIAA1755, KIF1A, KIF1B, KIF21A, KIF26B, KIF27, KIF3A, KIF3B, KIF3C, KIF4B, KIF5A, KIF5C, KIRREL3, KLF15, KLHDC9, KLHL22, KLHL3, KLHL32, KLHL34, KLHL4,
KLK6, KLLN, KNCN, KNDC1, KNOP1P4, KRT17P1, KRT222, KSR2, L1CAM, LAMP5, LARP6, LCA5, LCMT2, LCNL1, LDB2, LDLRAD4, LENG9, LGI1, LGI3, LGI4, LHFPL1, LHFPL3, LHPP, LHX2, LHX6,
LIFR, LIMCH1, LIN7A, LIN7B, LINGO1, LINGO2, LIX1, LMO3, LMO4, LMOD1, LMTK1, LMTK3, LNP1, LNX1, LOC102724560, LONRF2, LPAR1, LPL, LRATD1, LRCH2, LRFN1, LRFN2, LRFN5, LRP1B, LRP2,
LRP4, LRRC10, LRRC20, LRRC39, LRRC3B, LRRC4, LRRC4B, LRRC4C, LRRC53, LRRC7, LRRC73, LRRCC1, LRRFIP1P1, LRRIQ1, LRRN3, LRRTM1, LRRTM2, LRRTM3, LRTM1, LRTM2, LRTM3, LSAMP, LUZP2, LY6H, LYNX1,
LYPD1, LYPD4, LYPD6, LYRM9, LZTS1, MAB21L3, MACROD2, MAGEC2, MAGEC3, MAGED4B, MAGEE2, MAGEF1, MAGI3, MAL, MAL2, MAN1A2, MANEAL, MAOB, MAP1A, MAP1B, MAP1LC3A, MAP2, MAP6, MAP6D1, MAP7,
MAP7D2, MAP9, MAPK10, MAPK11, MAPK4, MAPK8IP1, MAPK8IP2, MAPRE3, MAPT, MARCHF11, MARK1, MATCAP1, MB, MBP, MCF2, MCF2L, MCHR1, MDGA2, MED12L, MEF2C, MEGF10, MEGF11, MEIS2, MEPE, MESP1,
METRN, MFAP1P1, MFAP3L, MGAT3, MGAT5B, MICU3, MIR1199, MIR1915HG, MKRN5P, MKX, MLC1, MLIP, MLLT11, MMD2, MMP16, MMP24, MMP28, MNS1, MOBP, MOCS1, MOG, MON1A, MORF4L1P5, MORN5, MOXD1,
MPHOSPH8, MPP2, MPPED1, MPRIPP1, MRAP2, MRAS, MRO, MSANTD3-TMEFF1, MSI1, MSX1, MT-ND3, MT-ND6, MT1F, MT1G, MT1M, MT3, MTARC2, MTATP6P15, MTATP6P2, MTCL1, MTCL3, MTCO1P18, MTCO1P2, MTCO2P12, MTCO2P22,
MTND1P15, MTND1P23, MTND1P9, MTND2P13, MTND4P35, MTND5P10, MTND5P11, MTND5P16, MTND6P18, MTND6P19, MTND6P22, MTND6P3, MTND6P4, MTRNR2L5, MTSS2, MTURN, MTUS2, MYBPC1, MYBPHL, MYH14, MYH15, MYO10, MYO6, MYOM2, MYPOP,
MYRF, MYRIP, MYT1, MYT1L, NAALAD2, NABP1, NACAD, NACC2, NALCN, NALF1, NALF2, NANOGNBP3, NANOS3, NAP1L2, NAP1L3, NAP1L4P3, NAP1L5, NAPB, NAT14, NBEA, NBL1, NCAM1, NCAM2, NCAN, NCDN,
NCKAP5, NCKIPSD, NCS1, NDN, NDP, NDRG2, NDRG4, NDST3, NEBL, NECAB1, NEDD4L, NEFH, NEFHP1, NEFL, NEFM, NEIL2, NEK11, NELL1, NETO1, NEURL1, NEUROD1, NEUROD2, NEUROD6, NEXMIF, NFASC,
NFATC4, NFIA, NFIX, NGB, NGEF, NGRN, NHERF2, NHLH1, NHS, NIM1K, NKAIN2, NKAIN3, NKAIN4, NKAPL, NKX2-2, NKX6-2, NLGN1, NLGN2, NLGN3, NLGN4X, NLGN4Y, NLK, NLRP9P1, NMD3, NME5,
NME9, NMNAT2, NMUR2, NNAT, NOL4, NOS1AP, NOVA1, NOVA2, NPAS3, NPDC1, NPFF, NPIPA3, NPIPB6, NPM1P40, NPM2, NPTX1, NPTX2, NPTXR, NPY, NR1D1, NR1I3, NR2E1, NR2F1, NRBP2, NRCAM,
NRG2, NRG3, NRGN, NRN1, NRSN1, NRXN1, NRXN2, NRXN3, NSG1, NSG2, NSMF, NSRP1P1, NTM, NTNG1, NTNG2, NTRK2, NTRK3, NTSR2, NUAK1, NUCKS1, NUCKS1P1, NUDT10, NUDT11, NUDT16, NWD1,
NWD2, NXPH1, NXPH2, NXPH3, NYAP1, ODAD4, OGDHL, OLFM1, OLFM2, OLFM3, OLIG1, OLIG2, OMG, ONECUT2, OPALIN, OPCML, OR10A4, OR11A1, OR13C5, OR6V1, OR7E126P, OR9Q1, OSBPL1A, OTOS, OTUD7A,
OTX1, P2RX6, P2RX6P, PA2G4P1, PABPC1L2A, PABPC1L2B, PACRG, PACSIN1, PACSIN3, PADI2, PAIP2B, PAK3, PAK5, PAK6, PALM, PALM2AKAP2, PALM3, PAQR6, PAQR8, PARD3, PARD3B, PARD6A, PAX6, PAX7, PC,
PCBP4, PCDH10, PCDH15, PCDH17, PCDH19, PCDH20, PCDH7, PCDH8, PCDH9, PCDHA1, PCDHA12, PCDHA3, PCDHAC2, PCDHB10, PCDHB14, PCDHB15, PCDHB17P, PCDHB4, PCDHB6, PCDHGA1, PCDHGA9, PCDHGC3, PCLO, PCNX2, PCP4,
PCP4L1, PCSK1, PCSK1N, PCSK2, PCYT1B, PDE1A, PDE1C, PDE2A, PDE8B, PDF, PDGFRL, PDIA2, PDP1, PDYN, PDZD4, PDZK1P1, PDZRN4, PEA15, PEAK1, PEBP1, PEG10, PEG3, PELI3, PENK, PEX5L,
PFDN6, PFN2, PGAM2, PGAP4, PGBD1, PGBD5, PGM2L1, PGM5P2, PHACTR3, PHF21B, PHF24, PHYHIP, PHYHIPL, PI16, PI4KAP1, PIANP, PID1, PIEZO2, PIGCP1, PIN1P1, PINK1, PIP5K1C, PIRT, PITPNM3, PJVK,
PKIA, PKNOX2, PLAAT1, PLAAT3, PLAAT5, PLCB1, PLCB4, PLCL1, PLCXD3, PLEKHA3, PLEKHA6, PLEKHB1, PLEKHH1, PLGLB1, PLK5, PLP1, PLPP4, PLPP7, PLPPR1, PLPPR4, PLPPR5, PLXNA2, PLXNA4, PLXNB1, PMP2,
PNCK, PNISR, PNMA2, PNMA3, PNMA5, PNMA6A, PNMA8A, PNMA8B, POGLUT2P1, POLR3G, POMGNT2, POU3F2, POU3F3, POU3F4, POU6F2, PPARGC1A, PPFIA2, PPFIA4, PPIG, PPM1E, PPM1K, PPM1L, PPP1R1A, PPP1R1B, PPP1R2P2,
PPP1R3C, PPP1R3F, PPP1R8P1, PPP1R9A, PPP2R2B, PPP2R2C, PPP2R5B, PPP3R1, PPP4R4, PRB2, PRDM11, PRDM16, PRDM8, PREPL, PREX2, PRICKLE2, PRIMA1, PRKAA2, PRKAR1B, PRKAR2B, PRKCE, PRKCG, PRKG1, PRM3, PRMT8,
PROKR2, PROX1, PRR18, PRR36, PRR7, PRRG1, PRRG3, PRRT1, PRRT2, PRSS3, PRSS37, PRTFDC1, PRUNE2, PRXL2B, PSD, PSD2, PSD3, PSIP1, PTGDS, PTH1R, PTK2B, PTMAP1, PTMAP4, PTMS, PTN,
PTP4A1P3, PTPDC1, PTPN5, PTPRD, PTPRN, PTPRN2, PTPRO, PTPRR, PTPRT, PTPRU, PTPRZ1, PURA, PURG, PVALEF, PWWP3B, QDPR, RAB11FIP5, RAB15, RAB26, RAB28P5, RAB30, RAB39A, RAB39B, RAB3A, RAB3C,
RAB40B, RAB41, RAB6B, RAB6C, RAB6C-AS1, RAB9B, RAD51AP2, RAI2, RALYL, RAMP1, RAMP3, RANBP3L, RANP4, RAP1BP1, RAP1BP3, RAP1GAP, RAPGEF3, RAPGEF4, RAPGEF5, RASD1, RASD2, RASGEF1A, RASGEF1C, RASGRF1, RASGRF2,
RASIP1, RASL10A, RASL11B, RASSF8, RBFOX1, RBFOX3, RBM11, RBMX2P2, RCAN2, REEP1, RELN, RESP18, RETREG1, RFPL2, RFTN2, RFX4, RGL1, RGN, RGS20, RGS4, RGS5, RGS6, RGS7, RGS7BP, RHBDL1,
RHBDL3, RHCG, RHOBTB2, RHOQP3, RHOV, RIC8B, RIIAD1, RIMBP2, RIMKLA, RIMS1, RIMS2, RIMS3, RIPPLY2, RIT2, RLBP1, RND1, RND2, RNF112, RNF157, RNF180, RNF182, RNF187, RNF208, RNF214, RNGTTP1,
ROBO2, ROGDI, ROM1, RORB, RP9P, RPGR, RPH3A, RPL12P25, RPL14P5, RPL17P19, RPL17P26, RPL21P127, RPL21P32, RPL21P54, RPL22P19, RPL22P22, RPL31P11, RPL31P3, RPL34P1, RPL34P34, RPRM, RPRML, RPS12P26, RPS15AP10, RPS24P18,
RPS3AP23, RPS3AP35, RPS6P7, RS1, RSPH1, RSPO2, RSPO3, RTKN, RTL5, RTN1, RTN4RL1, RTP1, RTP5, RUFY3, RUNDC3A, RUNDC3B, RUSC1, RXFP1, RXRG, RYR1, RYR2, S100A1, S100A13, S100B, SALL1,
SALL2, SALL3, SAMD12, SAMD14, SASH1, SATB2, SCAMP5, SCAPER, SCARA3, SCD5, SCG2, SCG3, SCG5, SCGB1D2, SCN1A, SCN1B, SCN2A, SCN2B, SCN3A, SCN3B, SCN4B, SCN8A, SCNN1D, SCRG1, SCRN1,
SCRT1, SCRT2, SDR16C5, SDR42E2, SEC14L2, SEC16B, SEMA3B, SEMA3E, SEMA5B, SEMA6D, SENP7, SEPTIN3, SEPTIN4, SEPTIN5, SEPTIN7P1, SEPTIN7P3, SEPTIN8, SERBP1P3, SERP2, SERPINA3, SERPINI1, SERPINI2, SERTAD4, SERTM1, SETBP1,
SETP11, SEZ6, SEZ6L, SEZ6L2, SFTPC, SGCD, SGIP1, SGO1P1, SH2D5, SH3BGR, SH3GL2, SH3GL3, SH3RF3, SHANK2, SHC2, SHC3, SHISA4, SHISA6, SHISA7, SHISAL1, SHROOM2, SHTN1, SIPA1L2, SIRPA, SIX3,
SLAIN1, SLC12A5, SLC13A3, SLC14A1, SLC16A14, SLC16A2, SLC16A9, SLC17A6, SLC17A7, SLC17A8, SLC18B1, SLC1A1, SLC1A2, SLC1A3, SLC22A10, SLC22A14, SLC22A17, SLC22A23, SLC22A6, SLC22A9, SLC24A2, SLC24A3, SLC25A14, SLC25A18, SLC25A23,
SLC25A25, SLC25A27, SLC25A4, SLC25A41, SLC25A48, SLC26A10P, SLC30A10, SLC30A3, SLC32A1, SLC35F1, SLC35F3, SLC38A11, SLC39A12, SLC45A1, SLC4A10, SLC4A3, SLC5A11, SLC60A1, SLC6A1, SLC6A11, SLC6A12, SLC6A13, SLC6A15, SLC6A17, SLC6A7,
SLC6A8, SLC7A10, SLC8A1, SLC8A2, SLC8A3, SLCO1A2, SLCO1C1, SLIT1, SLITRK1, SLITRK2, SLITRK3, SLITRK4, SLITRK5, SMARCE1P1, SMARCE1P5, SMIM10L2A, SMIM10L2B, SMIM13, SMIM18, SMIM43, SMIM45, SMOC1, SNAP25, SNAP91, SNCA,
SNCB, SNCG, SNN, SNPH, SNTA1, SNTG1, SNX32, SOBP, SOD3, SOHLH1, SORBS1, SORBS2, SORCS1, SORCS2, SORCS3, SOWAHA, SOX1, SOX10, SOX15, SOX2, SOX21, SOX3, SOX5, SOX8, SPAG8,
SPARCL1, SPATA3, SPEF1, SPHKAP, SPIRE1, SPMIP6, SPOCK1, SPOCK2, SPOCK3, SPP1, SPRN, SPTBN2, SPTBN4, SPTSSB, SPX, SRCIN1, SRGAP3, SRPK2P1, SRRM3, SRRM4, SSPN, SST, SSTR3, SSX2IP, ST13P18,
ST18, ST6GALNAC5, ST8SIA3, ST8SIA5, STAC2, STK32C, STK39, STMN2, STMN3, STMN4, STOX1, STOX2, STPG2, STS, STUM, STX1A, STX1B, STXBP1, STXBP5L, STXBP6, SUDS3P1, SUGT1P2, SULT4A1, SUSD4, SUSD5,
SV2A, SV2B, SVOP, SYBU, SYCE1, SYCP2, SYCP2L, SYN1, SYN2, SYNDIG1, SYNGR1, SYNGR3, SYNJ1, SYNM, SYNPO, SYNPR, SYP, SYT1, SYT11, SYT13, SYT16, SYT17, SYT3, SYT4, SYT5,
SYT7, SYT9, TAC1, TAC3, TACR1, TAF3, TAFA1, TAFA5, TAGLN3, TAS2R39, TBC1D30, TBKBP1, TBR1, TCAP, TCEA1P2, TCEA1P3, TCEA1P4, TCEA2, TCEAL2, TCEAL3, TCEAL4, TCEAL5, TCEAL6, TCEAL7, TCHH,
TCP10L, TDRD6, TDRP, TEF, TENM1, TENM2, TENM3, TENM4, TERF2IP, TEX14BP, TEX15, TEX26, TEX29, TF, TFAP2C, TFAP2D, TGFB2, TGFB3, TGFBR3L, THAP10, THAP12P2, THRA, THRB, THSD1, THSD7A,
THY1, TIMP4, TLCD4, TLK2P1, TLN2, TMC1, TMCC2, TMEFF2, TMEM121B, TMEM130, TMEM132B, TMEM132C, TMEM132D, TMEM144, TMEM150C, TMEM151A, TMEM151B, TMEM158, TMEM178A, TMEM178B, TMEM179, TMEM196, TMEM198, TMEM200C, TMEM221,
TMEM229A, TMEM232, TMEM233, TMEM235, TMEM35A, TMEM47, TMEM59L, TMEM63C, TMEM74B, TMEM8B, TMIE, TMIGD3, TMOD1, TMOD2, TMPRSS11A, TMPRSS5, TMTC2, TNIK, TNNI3K, TNR, TOM1L2, TOX2, TP53INP2, TP53TG5, TPM3P7,
TPM4P1, TPPP, TPPP3, TPRN, TPTE2P1, TRAM1L1, TRDN, TREH, TRHDE, TRIL, TRIM2, TRIM49D1, TRIM67, TRIM9, TRIML2, TRL-AAG2-3, TRO, TRPC1, TRPM3, TSGA10, TSHR, TSNAXIP1, TSPAN11, TSPAN7, TSPOAP1,
TSPYL2, TSPYL4, TSPYL6, TTBK1, TTC21A, TTC3P1, TTC9, TTC9B, TTLL7, TTYH1, TTYH2, TUBA8, TUBB2A, TUBB2B, TUBB4A, TUBG2, TUNAR, TWF1P1, UBAP1L, UBE2QL1, UBXN6, UCHL1, UCN, UGT8, UNC13A,
UNC13C, UNC5A, UNC5C, UNC5D, UNC79, UPF3AP1, UPF3AP2, UPF3AP3, UPP2, USP2, USP27X, USP35, USP9YP14, VAMP2, VAT1L, VAX1, VGF, VIP, VPS37D, VSNL1, VSTM2A, VSTM2B, VSTM2L, VSTM5, VWA3A,
VWA5B2, VWC2, VWC2L, WASF1, WASF3, WBP11P1, WFS1, WIF1, WIPF3, WNK2, WNT10B, WNT2B, WNT3, WSCD1, WSCD2, WWC1, XKR6, XKR7, YIPF4, YJEFN3, YPEL4, YWHAZP2, ZACN, ZBBX, ZBTB16,
ZBTB18, ZBTB20, ZBTB4, ZBTB46, ZBTB47, ZBTB7A, ZC2HC1C, ZC3H13, ZC3H6, ZCCHC12, ZCCHC24, ZDHHC11B, ZDHHC22, ZDHHC8BP, ZFHX2, ZFHX4, ZFP69B, ZFP91-CNTF, ZFPM2, ZFYVE28, ZFYVE9, ZIC1, ZIC2, ZMAT1, ZMAT4,
ZNF204P, ZNF248, ZNF25, ZNF285, ZNF302, ZNF334, ZNF33BP1, ZNF358, ZNF365, ZNF385B, ZNF385D, ZNF415, ZNF423, ZNF428, ZNF48, ZNF488, ZNF536, ZNF540, ZNF575, ZNF582, ZNF603P, ZNF608, ZNF663P, ZNF704, ZNF711,
ZNF768, ZNF804A, ZNF804B, ZNF815P, ZNF836, ZNF853, ZNF883, ZNF885P, ZNHIT6, ZRSR2P1, ZSCAN1, ZSCAN18, ZSCAN31, ZSCAN4, ZSWIM5
